# Human papillomavirus type 114 E2 protein (gene: E2)

Organism: Homo sapiens
Source: Enrichr library Virus-Host PPI P-HIPSTer 2020
Set type: human proteins that interact, or are predicted to interact, with a virus or viral protein
Resource: http://phipster.org/

Genes (145):
- APP (amyloid beta precursor protein)
- ARHGEF11 (Rho guanine nucleotide exchange factor 11)
- ARHGEF4 (Rho guanine nucleotide exchange factor 4)
- ATM (ATM serine/threonine kinase)
- B2M (beta-2-microglobulin)
- BAG3 (BAG cochaperone 3)
- BOLL (boule RNA binding protein)
- BRCA1 (BRCA1 DNA repair associated)
- BRD4 (bromodomain containing 4)
- BRDT (bromodomain testis associated)
- CD8A (CD8 subunit alpha)
- CDK2 (cyclin dependent kinase 2)
- CELF1 (CUGBP Elav-like family member 1)
- CELF4 (CUGBP Elav-like family member 4)
- CELF5 (CUGBP Elav-like family member 5)
- CELF6 (CUGBP Elav-like family member 6)
- CIRBP (cold inducible RNA binding protein)
- CPEB2 (cytoplasmic polyadenylation element binding protein 2)
- CPEB3 (cytoplasmic polyadenylation element binding protein 3)
- CSNK2A1 (casein kinase 2 alpha 1)
- CTNNB1 (catenin beta 1)
- DAAM1 (dishevelled associated activator of morphogenesis 1)
- DAZ2 (deleted in azoospermia 2)
- DAZ3 (deleted in azoospermia 3)
- DIAPH1 (diaphanous related formin 1)
- DIDO1 (death inducer-obliterator 1)
- DND1 (DND microRNA-mediated repression inhibitor 1)
- DYNLL1 (dynein light chain LC8-type 1)
- EEF1G (eukaryotic translation elongation factor 1 gamma)
- EEF2 (eukaryotic translation elongation factor 2)
- EFTUD2 (elongation factor Tu GTP binding domain containing 2)
- EGFR (epidermal growth factor receptor)
- EIF3B (eukaryotic translation initiation factor 3 subunit B)
- EIF3G (eukaryotic translation initiation factor 3 subunit G)
- EIF4B (eukaryotic translation initiation factor 4B)
- ELAVL1 (ELAV like RNA binding protein 1)
- ENAH (ENAH actin regulator)
- EP300 (EP300 lysine acetyltransferase)
- EVL (Enah/Vasp-like)
- EWSR1 (EWS RNA binding protein 1)
- EZR (ezrin)
- FASLG (Fas ligand)
- FHL2 (four and a half LIM domains 2)
- FMNL1 (formin like 1)
- FN1 (fibronectin 1)
- FUBP1 (far upstream element binding protein 1)
- FUBP3 (far upstream element binding protein 3)
- GART (phosphoribosylglycinamide formyltransferase, phosphoribosylglycinamide synthetase, phosphoribosylaminoimidazole synthetase)
- GRB2 (growth factor receptor bound protein 2)
- GSK3B (glycogen synthase kinase 3 beta)
- HNRNPA0 (heterogeneous nuclear ribonucleoprotein A0)
- HNRNPA1 (heterogeneous nuclear ribonucleoprotein A1)
- HNRNPA2B1 (heterogeneous nuclear ribonucleoprotein A2/B1)
- HNRNPA3 (heterogeneous nuclear ribonucleoprotein A3)
- HNRNPC (heterogeneous nuclear ribonucleoprotein C)
- HNRNPDL (heterogeneous nuclear ribonucleoprotein D like)
- HNRNPF (heterogeneous nuclear ribonucleoprotein F)
- HNRNPH1 (heterogeneous nuclear ribonucleoprotein H1)
- HNRNPH2 (heterogeneous nuclear ribonucleoprotein H2)
- HNRNPH3 (heterogeneous nuclear ribonucleoprotein H3)
- HNRNPM (heterogeneous nuclear ribonucleoprotein M)
- HNRNPR (heterogeneous nuclear ribonucleoprotein R)
- HSP90AA1 (heat shock protein 90 alpha family class A member 1)
- HSPA5 (heat shock protein family A (Hsp70) member 5)
- IGF2BP2 (insulin like growth factor 2 mRNA binding protein 2)
- IGF2BP3 (insulin like growth factor 2 mRNA binding protein 3)
- LRRK2 (leucine rich repeat kinase 2)
- MATR3 (matrin 3)
- MSN (moesin)
- NOL8 (nucleolar protein 8)
- NONO (non-POU domain containing octamer binding)
- NPM1 (nucleophosmin 1)
- NUCLEOLIN (nucleolin multifunctional protein)
- PABPC1 (poly(A) binding protein cytoplasmic 1)
- PABPC4 (poly(A) binding protein cytoplasmic 4)
- PABPC4L (poly(A) binding protein cytoplasmic 4 like)
- PABPC5 (poly(A) binding protein cytoplasmic 5)
- PCBP1 (poly(rC) binding protein 1)
- PDE4D (phosphodiesterase 4D)
- PFAS (phosphoribosylformylglycinamidine synthase)
- PTBP1 (polypyrimidine tract binding protein 1)
- PTBP2 (polypyrimidine tract binding protein 2)
- PTBP3 (polypyrimidine tract binding protein 3)
- PUF60 (poly(U) binding splicing factor 60)
- RBM10 (RNA binding motif protein 10)
- RBM14 (RNA binding motif protein 14)
- RBM18 (RNA binding motif protein 18)
- RBM20 (RNA binding motif protein 20)
- RBM25 (RNA binding motif protein 25)
- RBM27 (RNA binding motif protein 27)
- RBM38 (RNA binding motif protein 38)
- RBM39 (RNA binding motif protein 39)
- RBM4 (RNA binding motif protein 4)
- RBM42 (RNA binding motif protein 42)
- RBM45 (RNA binding motif protein 45)
- RBM8A (RNA binding motif protein 8A)
- RBMXL3 (RBMX like 3)
- RBMY1A1 (RNA binding motif protein Y-linked family 1 member A1)
- RBMY1E (RNA binding motif protein Y-linked family 1 member E)
- RBPMS (RNA binding protein, mRNA processing factor)
- RBPMS2 (RNA binding protein, mRNA processing factor 2)
- RCAN3 (regulator of calcineurin 3)
- RDM1 (RAD52 motif containing 1)
- RPL24 (ribosomal protein L24)
- RPS20 (ribosomal protein S20)
- SBDS (SBDS ribosome maturation factor)
- SCAF8 (SR-related CTD associated factor 8)
- SF3B6 (splicing factor 3b subunit 6)
- SFPQ (splicing factor proline and glutamine rich)
- SP1 (Sp1 transcription factor)
- SPINK6 (serine peptidase inhibitor Kazal type 6)
- SRC (SRC proto-oncogene, non-receptor tyrosine kinase)
- SREK1 (splicing regulatory glutamic acid and lysine rich protein 1)
- SRPK2 (SRSF protein kinase 2)
- SRRT (serrate, RNA effector molecule)
- SRSF1 (serine and arginine rich splicing factor 1)
- SRSF12 (serine and arginine rich splicing factor 12)
- SRSF2 (serine and arginine rich splicing factor 2)
- SRSF3 (serine and arginine rich splicing factor 3)
- SRSF4 (serine and arginine rich splicing factor 4)
- SRSF5 (serine and arginine rich splicing factor 5)
- SRSF6 (serine and arginine rich splicing factor 6)
- SRSF7 (serine and arginine rich splicing factor 7)
- SRSF9 (serine and arginine rich splicing factor 9)
- STAT1 (signal transducer and activator of transcription 1)
- STAT3 (signal transducer and activator of transcription 3)
- SUMO2 (small ubiquitin like modifier 2)
- SYNCRIP (synaptotagmin binding cytoplasmic RNA interacting protein)
- SYVN1 (synoviolin 1)
- TARS1 (threonyl-tRNA synthetase 1)
- TH (tyrosine hydroxylase)
- TIAL1 (TIA1 cytotoxic granule associated RNA binding protein like 1)
- TP53 (tumor protein p53)
- TRAF6 (TNF receptor associated factor 6)
- TRIM28 (tripartite motif containing 28)
- TRNAU1AP (tRNA selenocysteine 1 associated protein 1)
- TTN (titin)
- U2AF2 (U2 small nuclear RNA auxiliary factor 2)
- UBD (ubiquitin like modifier D)
- UBR3 (ubiquitin protein ligase E3 component n-recognin 3)
- UPF3A (UPF3A regulator of nonsense mediated mRNA decay)
- VARS1 (valyl-tRNA synthetase 1)
- VCAM1 (vascular cell adhesion molecule 1)
- VEGFA (vascular endothelial growth factor A)
- YY1 (YY1 transcription factor)
